microRNA set: mir-433
Species: Rattus norvegicus
Database: miEAA, miRBase Family precursor

microRNAs (1):
- rno-mir-433
